# spondyloepimetaphyseal dysplasia, Sponastrime type

Organism: Homo sapiens
Source: Alliance of Genome Resources disease annotations
Evidence codes: IAGP association of genotype and phenotype

A spondyloepimetaphyseal dysplasia that is characterized by spondylar and nasal changes, with striations of the metaphyses that has material basis in autosomal recessive inheritance.

Associated genes (1):
- TONSL (tonsoku like, DNA repair protein): implicated, IAGP

Identifier: DOID:5684
Synonyms: skeletal dysplasia with extra-skeletal manifestations; Sponastrime dysplasia; Spondylar and nasal alterations-striated metaphyses syndrome; Spondylar and nasal alterations with striated metaphyses; TONSL-related condition
Parent terms: is a autosomal recessive disease; is a spondyloepimetaphyseal dysplasia
